# ZNF503 (zinc finger protein 503)

Organism: Homo sapiens
Source: ChEA3 tissue library, osteoblast
Content: genes co-expressed with the factor in samples of this tissue

Co-expressed genes (300):
VWA5A, TNXB, SEMA3B, FMOD, PTN, DCN, FAM110B, CEP68, LAMB2, IGFBP5, LRRK2, LY75, PRRT2, ID2, HDAC4, XPNPEP2, CYBRD1, CHRD, COQ8B, FGF17, SNX21, SLC38A4, MEGF9, MLXIPL, KLF4,
SLC2A12, FBXL7, RP11-96C23.11, BOC, SLC5A9, ALDH3A2, FGF9, GPR20, NUMBL, ZNF302, SULF2, C6orf89, TFAMP1, IGF1R, TNRC6C, TNS2, RP11-106M3.2, MN1, CCR7, METRNL, RBMS1, GPR78, FOXC1, FOXP2, BMS1P3,
FLRT3, ADAMTSL5, SIK2, LTBP4, FXYD1, SLC1A7, LRRC75B, MID1, ST6GALNAC2, ADCY2, RNASEL, ECRG4, TMEM100, MKX, TIMP2, RP11-719C20.1, MDFIC, ZNF521, GPRASP1, SLC27A3, FLRT2, P4HTM, DCST2, ZFP36L1, LRRC56,
KLHL13, FGF18, SGK2, ANTXR1, FGF7, TMEM184A, SETBP1, TUBBP6, OR10D1P, ZBTB4, LRRN4CL, PTH1R, CHPT1, MPPE1, IGFBP4, CPZ, SLC23A3, RFX2, GLCCI1, ARHGAP21, RSPO2, IL11RA, NIPAL2, CBX6, GPC3,
ADAMTSL4, TGM5, SAP30L, TSPAN11, RNF112, MTHFR, PCDH12, OR9N1P, DENND3, ACAP3, NPR2, GFOD3P, ZCCHC24, ADAMTS15, GLIS2, PLPP3, NANOS1, CD81, GTF2I, NPNT, ABCC1, NUMA1, TCF7L2, PDZRN3, GAS1,
LRP1, OBP2A, EFCAB14, PAN2, PKDCC, SMAD6, KAT8, C1S, APP, KIF28P, CNPY4, PCDHGB7, CEP126, TRABD2B, GNAL, JAKMIP3, SELENBP1, SLC9A9, FBXW2, GTF2IRD1, SEMA4A, RP5-1092L12.2, RCBTB2, SLIT3, EGFR,
NEK9, DOK6, ZMIZ1, ABCC5, RP11-310H4.6, CAMK1D, ZNF664, ATP8B2, KLF3, ANKRD24, PHF2, ABCA8, EPHX1, OLFML2A, SLC35E2B, IGF1, ZDHHC1, OMD, HP1BP3, SYT11, CTDSP2, AOC2, SESTD1, LY6D, PRPF40B,
MAN1C1, MYLIP, ZFP36L2, RP11-33O4.2, MR1, MLLT6, NFIX, RPLP0P1, B3GNT8, GSTM2, LMBRD1, SLC25A27, LRRC8D, GTF2IRD2B, RBL2, FAT4, INSRR, ALX3, SEMA6C, SLC23A2, TMOD3, LAPTM4A, GLI3, TMTC1, GPR37,
FYCO1, R3HDM2, MAP3K8, ERMP1, SLC40A1, FHDC1, C10orf105, SLITRK6, AUTS2, PODN, RP11-73B2.6, TMEM248, LAYN, RP11-212D19.5, PAX1, LAMA3, HLF, WDSUB1, RP11-222O23.1, COL14A1, HTRA3, RASSF2, PRRX1, CDC20P1, FNDC3A,
OLFML1, ELOCP29, PANX3, ZNF704, OVGP1, ADIRF, B3GALT4, SKOR1, RAET1E, CREBBP, CIC, MTCO3P40, JMJD7-PLA2G4B, CYP2U1, TOB1, SNX33, ZDHHC14, ZNF300P1, SKI, MRGPRF, CTA-313A17.5, SMPDL3A, OR13E1P, MAN1A1, TMEM50A,
IQCE, LEPR, HSD17B1P1, PLCE1, PEBP4, SIPA1L2, PLXNB1, PRDM6, DDX17, KLHDC9, IFT140, CD27, PLIN1, AZGP1P2, TCTN1, OR8D2, THEM5, SIX4, CTC-461H2.2, CYP46A4P, GS1-541M1.2, OR8D1, RP11-775E10.1, RP11-89C3.2, THRA,
SMTNL2, MBTPS1, YJEFN3, PTH, CCNI, POLR2CP1, PBX1, AKT2, FAM20B, CBX7, GS1-388B5.1, RP11-46B11.2, CLU, OR8Q1P, NEIL1, MFAP4, BTC, ARHGAP36, ADCY9, CBLL2, MYO15B, RBM6, ANK2, RDH10, SNX29
